Set: Human rhinovirus B42 2A
Species: Homo sapiens
Database: Enrichr library Virus-Host PPI P-HIPSTer 2020
Set type: human proteins that interact, or are predicted to interact, with a virus or viral protein
Resource: http://phipster.org/

Genes (15):
ARHGEF4 FN1 GRB2 NPM1 SFN SRC STAT1 STAT3 SUMO2 YWHAB YWHAE YWHAG YWHAH YWHAQ YWHAZ
